miRNA-mediated gene silencing by mRNA destabilization
Canis lupus familiaris, Gene Ontology annotations

An RNA interference pathway in which microRNAs (miRNAs) direct the cleavage of target mRNAs. Once incorporated into a RNA-induced silencing complex (RISC), a miRNA base pairing with near-perfect complementarity to the target mRNA will typically direct targeted endonucleolytic cleavage of the mRNA. Many plant miRNAs downregulate gene expression through this mechanism.

Identifier: GO:0035279
Synonyms: gene silencing by miRNA, mRNA cleavage; miRNA-mediated gene silencing, mRNA cleavage; mRNA cleavage involved in gene silencing by microRNA; mRNA cleavage involved in gene silencing by miRNA; mRNA destabilization-mediated gene silencing by miRNA
Parent terms: is a miRNA-mediated post-transcriptional gene silencing; is a mRNA destabilization
Aspect: biological process
Evidence codes: IEA electronic annotation

Genes annotated directly (3):
- AGO2 (argonaute RISC catalytic component 2): involved in, IEA
- CNOT6 (CCR4-NOT transcription complex subunit 6): involved in, IEA
- CNOT7 (CCR4-NOT transcription complex subunit 7): involved in, IEA
